# developmental and epileptic encephalopathy 15

Organism: Rattus norvegicus
Source: Rat Genome Database disease ontology annotations
Evidence codes: ISO sequence orthology

A developmental and epileptic encephalopathy that has material basis in homozygous or compound heterozygous mutation in the ST3GAL3 gene on chromosome 1p34.

Genes annotated directly (1):
- St3gal3 (ST3 beta-galactoside alpha-2,3-sialyltransferase 3): ISO from OMIM; ISO from ClinVar PMID:16199547

Identifier: DOID:0080414
Synonyms: DEE15; early infantile epileptic encephalopathy 15; EIEE15
Parent terms: is a early infantile epileptic encephalopathy; is a autosomal recessive disease; is a developmental and epileptic encephalopathy
